Organism: Homo sapiens
Source: Rat Genome Database disease ontology annotations
Evidence codes: IEP expression pattern; ISO sequence orthology

Genes annotated directly (5):
- HES1 (hes family bHLH transcription factor 1): treatment, ISO PMID:34320121
- MIR494 (microRNA 494): IEP PMID:31069607
- NOTCH1 (notch receptor 1): treatment, ISO PMID:34320121
- NOTCH4 (notch receptor 4): treatment, ISO PMID:34320121
- SMAD3 (SMAD family member 3): treatment, ISO PMID:34320121

Disease: Hypertrophic Cicatrix
An elevated scar, resembling a KELOID, but which does not spread into surrounding tissues. It is formed by enlargement and overgrowth of cicatricial tissue and regresses spontaneously.
Identifier: DOID:9007436
Synonyms: Hypertrophic Cicatrices; Hypertrophic Scar; Hypertrophic Scars
Parent terms: is a Cicatrix
